Hepatitis E virus swine/g3/United States/swUS1: curated Gene Ontology annotations
Source: UniProt-GOA
Evidence codes: ISS sequence or structural similarity

extracellular region (cellular component, GO:0005576)
- ORF2 (Pro-secreted protein ORF2): located in, ISS

host cell Golgi apparatus (cellular component, GO:0044177)
- ORF2: located in, ISS

host cell cytoplasm (cellular component, GO:0030430)
- ORF2: located in, ISS
- ORF1 (Non-structural polyprotein pORF1): located in, ISS

host cell endoplasmic reticulum (cellular component, GO:0044165)
- ORF2: located in, ISS

host cell endoplasmic reticulum membrane (cellular component, GO:0044167)
- ORF3 (Protein ORF3): located in, ISS

host cell nucleus (cellular component, GO:0042025)
- ORF2: located in, ISS

host cell plasma membrane (cellular component, GO:0020002)
- ORF3: located in, ISS

host cell surface (cellular component, GO:0044228)
- ORF2: located in, ISS
